Gene list: renal system process involved in regulation of systemic arterial blood pressure
Species: Homo sapiens
Database: Harmonizome dataset GO Biological Process Annotations
Description: Renal process that modulates the force with which blood travels through the circulatory system. The process is controlled by a balance of processes that increase pressure and decrease pressure. (Gene Ontology, GO_0003071)
Link: http://amigo.geneontology.org/amigo/term/GO:0003071
Set type: biological process
Association: gene-biological process associations from curated gene annotations
Measurement: association by literature curation

Genes (21):
- GAS6 (growth arrest specific 6)
- CYP4A11 (cytochrome P450 family 4 subfamily A member 11)
- GJA5 (gap junction protein alpha 5)
- REN (renin)
- AGTR1 (angiotensin II receptor type 1)
- CYP4F12 (cytochrome P450 family 4 subfamily F member 12)
- UTS2R (urotensin 2 receptor)
- EMP2 (epithelial membrane protein 2)
- GJA1 (gap junction protein alpha 1)
- ADORA1 (adenosine A1 receptor)
- SERPINF2 (serpin family F member 2)
- PDGFB (platelet derived growth factor subunit B)
- CYP4F2 (cytochrome P450 family 4 subfamily F member 2)
- PTPRO (protein tyrosine phosphatase receptor type O)
- AGT (angiotensinogen)
- AGTR2 (angiotensin II receptor type 2)
- CYP11B2 (cytochrome P450 family 11 subfamily B member 2)
- F2R (coagulation factor II thrombin receptor)
- F2RL1 (F2R like trypsin receptor 1)
- UTS2 (urotensin 2)
- HSD11B2 (hydroxysteroid 11-beta dehydrogenase 2)
